regulation of phenotypic switching
Homo sapiens, miEAA, miRPathDB GO Biological process mature

microRNAs (15):
hsa-let-7a-5p, hsa-let-7c-5p, hsa-miR-140-5p, hsa-miR-145-5p, hsa-miR-185-5p, hsa-miR-200b-3p, hsa-miR-204-5p, hsa-miR-211-5p, hsa-miR-29b-3p, hsa-miR-429, hsa-miR-5591-3p, hsa-miR-6124, hsa-miR-7159-5p, hsa-miR-877-3p, hsa-miR-9-5p
